Disease: Refsum disease
Species: Rattus norvegicus
Database: Rat Genome Database disease ontology annotations
Description: A lipid metabolic disorder that is characterized by a tetrad of clinical abnormalities: retinitis pigmentosa, peripheral neuropathy, cerebellar ataxia, and accumulation of an unusual branched-chain fatty acid, phytanic acid, in blood and tissues.
Identifier: DOID:10582
Synonyms: Adult Refsum Disease; Classic Refsum Disease; Hemeralopia Heredoataxia Polyneuritiformis; Hereditary Motor And Sensory Neuropathy Iv; Hereditary Motor and Sensory Neuropathy Type IV; Heredopathia Atactica Polyneuritiformis
Parent terms: is a motor peripheral neuropathy; is a lipid metabolism disorder; is a Metabolic Brain Diseases, Inborn; is a peroxisomal disease
Child terms with annotated genes: infantile Refsum disease (10); peroxisome biogenesis disorder 9B (1); Charcot-Marie-Tooth disease type 4D (1); Adult Refsum Disease, 1 (1)
Evidence codes: ISO sequence orthology; ISS sequence or structural similarity

Genes annotated directly (2):
- Pex7 (peroxisomal biogenesis factor 7): ISO from ClinVar PMID:10083738; ISO from CTD PMID:12522768
- Phyh (phytanoyl-CoA 2-hydroxylase): ISO from OMIM; ISO PMID:10709665; ISO from ClinVar PMID:10767344; 3 more

Further genes annotated to more specific terms (10):
- Gatad1 (GATA zinc finger domain containing 1)
- Ndrg1 (N-myc downstream regulated 1)
- Pex1 (peroxisomal biogenesis factor 1)
- Pex10 (peroxisomal biogenesis factor 10)
- Pex12 (peroxisomal biogenesis factor 12)
- Pex13 (peroxisomal biogenesis factor 13)
- Pex16 (peroxisomal biogenesis factor 16)
- Pex2 (peroxisomal biogenesis factor 2)
- Pex26 (peroxisomal biogenesis factor 26)
- Pex6 (peroxisomal biogenesis factor 6)
